microRNA set: Thyroid hormone synthesis
Species: Mus musculus
Database: miEAA, KEGG mature

microRNAs (106):
- mmu-miR-335-3p
- mmu-miR-15b-5p
- mmu-miR-7b-5p
- mmu-miR-377-3p
- mmu-miR-544-5p
- mmu-miR-134-5p
- mmu-miR-3089-5p
- mmu-miR-340-5p
- mmu-miR-1912-3p
- mmu-miR-3087-3p
- mmu-miR-425-5p
- mmu-miR-3098-3p
- mmu-miR-876-5p
- mmu-miR-10a-3p
- mmu-miR-322-5p
- mmu-miR-717
- mmu-miR-324-3p
- mmu-miR-24-3p
- mmu-miR-9-5p
- mmu-miR-380-3p
- mmu-miR-136-5p
- mmu-miR-133a-3p
- mmu-miR-3069-3p
- mmu-miR-181b-5p
- mmu-miR-362-5p
- mmu-miR-3064-5p
- mmu-miR-223-3p
- mmu-miR-142a-3p
- mmu-miR-669m-3p
- mmu-miR-466n-3p
- mmu-miR-758-3p
- mmu-miR-466d-3p
- mmu-miR-3095-3p
- mmu-miR-3097-3p
- mmu-miR-1195
- mmu-miR-182-5p
- mmu-miR-466i-5p
- mmu-miR-122-5p
- mmu-miR-7a-1-3p
- mmu-miR-16-5p
- mmu-miR-297a-5p
- mmu-miR-3086-3p
- mmu-miR-1907
- mmu-miR-503-5p
- mmu-miR-1968-5p
- mmu-miR-466l-5p
- mmu-miR-692
- mmu-miR-466a-3p
- mmu-miR-187-3p
- mmu-miR-466f-3p
- mmu-miR-30e-5p
- mmu-miR-3085-3p
- mmu-miR-741-3p
- mmu-miR-19b-3p
- mmu-miR-467f
- mmu-miR-466d-5p
- mmu-miR-3473a
- mmu-miR-185-5p
- mmu-miR-683
- mmu-miR-17-5p
- mmu-miR-1264-3p
- mmu-miR-129-5p
- mmu-miR-466k
- mmu-miR-149-5p
- mmu-miR-882
- mmu-miR-27a-5p
- mmu-miR-669g
- mmu-miR-297c-5p
- mmu-miR-1199-5p
- mmu-miR-129-1-3p
- mmu-miR-129-2-3p
- mmu-miR-1190
- mmu-miR-34b-5p
- mmu-miR-1897-5p
- mmu-miR-509-5p
- mmu-miR-181a-5p
- mmu-miR-694
- mmu-miR-466o-3p
- mmu-miR-497a-5p
- mmu-miR-297b-3p
- mmu-miR-541-5p
- mmu-miR-1b-5p
- mmu-miR-669f-3p
- mmu-miR-3065-5p
- mmu-miR-195a-5p
- mmu-miR-124-3p
- mmu-miR-190a-5p
- mmu-miR-26a-5p
- mmu-miR-466m-3p
- mmu-miR-466e-3p
- mmu-miR-15a-5p
- mmu-miR-301b-3p
- mmu-miR-712-5p
- mmu-miR-466g
- mmu-miR-203-3p
- mmu-miR-297b-5p
- mmu-miR-5125
- mmu-miR-7a-5p
- mmu-miR-451a
- mmu-miR-323-5p
- mmu-miR-342-3p
- mmu-miR-7a-2-3p
- mmu-miR-346-5p
- mmu-miR-1941-3p
- mmu-miR-207
- mmu-miR-467g
